Organism: Homo sapiens
Source: Probes & Drugs

Targets (21):
- MAPK14 (mitogen-activated protein kinase 14): biochemical pActivity 6.62
- CDK17 (cyclin dependent kinase 17): inhibitor; biochemical pActivity 5.74
- MAP2K2 (mitogen-activated protein kinase kinase 2): inhibitor; biochemical pActivity 5.83
- CDK6 (cyclin dependent kinase 6): inhibitor; biochemical pActivity 5.73
- MAP2K1 (mitogen-activated protein kinase kinase 1): inhibitor; biochemical pActivity 5.82
- VDAC3 (voltage dependent anion channel 3): inhibitor; biochemical pActivity 5.71
- AKT2 (AKT serine/threonine kinase 2): inhibitor; biochemical pActivity 6.01
- AKT1 (AKT serine/threonine kinase 1): inhibitor; biochemical pActivity 5.89
- YES1 (YES proto-oncogene 1, Src family tyrosine kinase): inhibitor; biochemical pActivity 6.02
- LIMK1 (LIM domain kinase 1): inhibitor; biochemical pActivity 5.76
- NQO1 (NAD(P)H quinone dehydrogenase 1): inhibitor; biochemical pActivity 5.85
- MAP3K20 (mitogen-activated protein kinase kinase kinase 20): inhibitor; biochemical pActivity 5.59
- PIM2 (Pim-2 proto-oncogene, serine/threonine kinase): inhibitor; biochemical pActivity 5.89
- PRKAG1 (protein kinase AMP-activated non-catalytic subunit gamma 1): inhibitor; biochemical pActivity 6.03
- PIP4K2C (phosphatidylinositol-5-phosphate 4-kinase type 2 gamma): inhibitor; biochemical pActivity 5.97
- GRK2 (G protein-coupled receptor kinase 2): inhibitor; biochemical pActivity 5.89
- NUCLEOLIN (nucleolin multifunctional protein): inhibitor; biochemical pActivity 5.67
- PHKG2 (phosphorylase kinase catalytic subunit gamma 2): inhibitor; biochemical pActivity 5.62
- ACVR1B (activin A receptor type 1B): inhibitor; biochemical pActivity 5.93
- PYGL (glycogen phosphorylase L): inhibitor; biochemical pActivity 5.81
- CSNK1A1 (casein kinase 1 alpha 1): inhibitor; biochemical pActivity 5.63

Compound: GW607117X
